Organism: Homo sapiens
Source: Enrichr library Rare Diseases AutoRIF Gene Lists
Set type: genes associated with a disease
Resource: https://amp.pharm.mssm.edu/geneshot/

Genes (102):
ACE, ACR, ADM, AFP, ALS2, ANG, AQP4, BAD, BCR, BDNF, BPI, C2, C3, C5, C6, C7, C9orf72, CA2, CASP3, CCL2, CCR2, CD4, CIC, COIL, CRP,
DMD, DMPK, DUX4, DYSF, EGFR, FAP, FAS, FOS, FOXP3, FUS, GAN, GDNF, GFAP, GJB1, GNE, HBA1, HEBP1, HLA-DRB1, HMGCR, HP, IFIH1, IL10, IL6, ITCH, KIT,
KY, LBP, LMNA, LRP4, MAG, MARCO, MBNL1, MFN2, MSC, MTM1, MTOR, MUSK, NAPB, NAV1, NF1, NFE2L2, NGF, NODAL, NUCLEOLIN, PMP22, PNP, POLE, PRKN, PTEN, PTGS2,
RAN, REN, RHO, RYR1, RYR2, RYR3, SCN4A, SFN, SLA, SMN1, SMN2, SOD1, SQSTM1, STAR, STAT3, TARDBP, TBK1, TG, TLE5, TLR4, TNF, TRPA1, TRPV1, TTN, TTR,
VCP, VIP

Set: Amyotonia congenita
